Organism: Mus musculus
Source: Mouse Genome Informatics, Mammalian Phenotype annotations of single-gene genotypes

Genes whose perturbation gives this phenotype (6):
- Cdk19 (cyclin dependent kinase 19): Cdk19<em1Smoc>/Cdk19<em1Smoc> PMID:35110726
- Dkc1 (dyskeratosis congenita 1, dyskerin): Dkc1<tm1.1Pjma>/Y PMID:21241452
- Mcm3 (minichromosome maintenance complex component 3): Mcm3<tm1.1Geno>/Mcm3<tm1.1Geno> PMID:26456157
- Per2 (period circadian clock 2): Per2<tm1Drw>/Per2<tm1Drw> PMID:23193187
- Tifab (TRAF-interacting protein with forkhead-associated domain, family member B): Tifab<tm1.1Dsta>/Tifab<tm1.1Dsta> PMID:26458771; Tifab<tm1.1Dsta>/Tifab<+> PMID:26458771
- Trp53 (transformation related protein 53): Trp53<tm1.1Manf>/Trp53<tm1.1Manf> PMID:24013501

Phenotype: decreased hematopoietic stem cell proliferation
reduction in the expansion rate of a hematopoietic stem cell population by cell division
Identifier: MP:0011903
Synonyms: decreased haematopoietic progenitor cell proliferation; decreased haematopoietic stem cell proliferation; decreased haemopoietic progenitor cell proliferation; decreased hematopoietic progenitor cell proliferation; decreased hemopoietic progenitor cell proliferation; decreased HSC proliferation
Parent terms: is a decreased cell proliferation; is a abnormal hematopoietic stem cell proliferation
